autosomal dominant intellectual developmental disorder 1
Rattus norvegicus, Alliance of Genome Resources disease annotations

An autosomal dominant intellectual developmental disorder that has material basis in an autosomal dominant mutation of the MBD5 gene on chromosome 2q23.1.

Identifier: DOID:0070031
Synonyms: autosomal dominant mental retardation 1; autosomal dominant non-syndromic intellectual disability 1; intellectual disability, autosomal dominant 1; MBD5 associated neurodevelopmental disorder; MBD5-related condition; MRD1
Parent terms: is a autosomal dominant intellectual developmental disorder
Evidence codes: IEA electronic annotation

Associated genes (1):
- Mbd5 (methyl-CpG binding domain protein 5): implicated via orthology, IEA based on MBD5 (Hsa)
